# CEM_cell

Organism: Homo sapiens
Source: Enrichr library Jensen TISSUES
Set type: genes or proteins expressed in a tissue or cell type
Resource: http://tissues.jensenlab.org/

Genes (16):
ACOT1, CCT2, CD4, DCK, DGUOK, ERVW-1, FAS, HSA-MIR-485-3P, ITIH4, KNTC1, METTL9, MTAP, SLC28A1, SLC28A2, SLC28A3, SLC29A1
